Phenotype: pronuclei meet centrally early emb
Species: Caenorhabditis elegans
Database: WormBase phenotype annotations
Description: The maternal and paternal pronuclei meet more centrally instead of meeting in the posterior end of the embryo.
Identifier: WBPhenotype:0001155
Parent terms: is a pronuclear migration defective early emb

Genes whose perturbation gives this phenotype (31):
- rnr-2 (Ribonucleoside-diphosphate reductase small chain): (RNAi) WBPaper00005599
- pid-3 (Protein pid-3): (RNAi) WBPaper00005599
- smc-4 (Structural maintenance of chromosomes protein 4): (RNAi) WBPaper00005599
- attf-2 (AT hook Transcription Factor family): (RNAi) WBPaper00005599
- puf-3 (PUM-HD domain-containing protein): (RNAi) WBPaper00005599
- cye-1 (G1/S-specific cyclin-E): (RNAi) WBPaper00005599
- T04A8.7 (1,4-alpha-glucan branching enzyme): (RNAi) WBPaper00005599
- knl-2 (Kinetochore null protein 2): (RNAi) WBPaper00005599
- ruvb-2 (RuvB-like 2): (RNAi) WBPaper00005599
- emb-8 (NADPH--cytochrome P450 reductase): (RNAi) WBPaper00024324
- air-1 (Aurora kinase): (RNAi) WBPaper00005599
- sep-1 (Separin homolog sep-1): (RNAi) WBPaper00005095
- mlc-4 (Myosin regulatory light chain): (RNAi) WBPaper00003624
- ZK1127.5 (putative RNA 3'-terminal phosphate cyclase-like protein): (RNAi) WBPaper00005599
- gtf-2H3 (General transcription factor IIH subunit 3): (RNAi) WBPaper00005599
- cin-4 (DNA topoisomerase-like protein cin-4): (RNAi) WBPaper00005599
- zyg-11 (Early embryogenesis protein zyg-11): (RNAi) WBPaper00005599
- dmo-2: (allele) WBPaper00003469
- cpsf-2 (putative cleavage and polyadenylation specificity factor subunit 2): (RNAi) WBPaper00005599
- par-5 (14-3-3 domain-containing protein;14-3-3-like protein 1): (allele) WBPaper00005079; (RNAi) WBPaper00005079
- ptr-2 (SSD domain-containing protein): (RNAi) WBPaper00005599
- unc-45 (UNC-45/Cro1/She4 central domain-containing protein): (RNAi) WBPaper00031424
- ndc-80 (Kinetochore protein ndc-80): (RNAi) WBPaper00005599
- cyk-4 (Rac GTPase-activating protein 1): (RNAi) WBPaper00005599
- spd-2 (Spindle-defective protein 2): (RNAi) WBPaper00005599
- ruvb-1 (RuvB-like 1): (RNAi) WBPaper00005599
- rsa-1 (Serine/threonine-protein phosphatase 2A regulatory subunit rsa-1): (RNAi) WBPaper00005599
- K07C11.11 (ncRNA): (RNAi) WBPaper00005599
- gpr-2 (G-protein regulator 2): (RNAi) WBPaper00005599
- gpr-1 (G-protein regulator 1): (RNAi) WBPaper00005599
- top-2 (DNA topoisomerase 2 top-2): (RNAi) WBPaper00005599
